Relations of Homo sapiens B3GALNT2 in curated interaction databases, through Pathway Commons

B3GALNT2 interacts with AGMAT (BioGRID) [PMID 26186194]; AMIGO1 (BioGRID) [PMID 33961781]; CD3D (BioGRID) [PMID 33961781]; CFAP69 (BioGRID) [PMID 33961781]; CHST8 (IntAct/BioGRID) [PMID 26186194, 28514442, 33961781]; CUL3 (BioGRID) [PMID 35563538]; EIF2B2 (IntAct/BioGRID) [PMID 28514442, 33961781]; FBXO2 (BioGRID) [PMID 33961781]; FBXO6 (BioGRID) [PMID 22268729, 32409323]; GFRA3 (BioGRID) [PMID 33961781]; HNRNPL (BioGRID) [PMID 28611215]; IDS (IntAct/BioGRID) [PMID 26186194, 28514442, 33961781]; IFNL3 (BioGRID) [PMID 33961781]; KLF12 (IntAct/BioGRID) [PMID 35140242]; NRG1 (BioGRID) [PMID 26186194, 33961781]; NUBP2 (BioGRID) [PMID 33961781]; NXF1 (BioGRID) [PMID 22658674]; OS9 (IntAct/BioGRID) [PMID 28514442, 33961781]; PARP16 (IntAct/BioGRID) [PMID 26186194, 28514442, 33961781]; PLD3 (BioGRID) [PMID 35007762]; PRNP (BioGRID) [PMID 36543142]; SFRP4 (BioGRID) [PMID 26186194, 33961781]; TAFAZZIN (IntAct/BioGRID) [PMID 28514442, 33961781]; TGOLN2 (BioGRID) [PMID 35696571]; TMBIM1 (IntAct/BioGRID) [PMID 32296183].
B3GALNT2 interacts with TRIM25 (BioGRID) [PMID 29117863]; YY1AP1 (IntAct/BioGRID) [PMID 28514442, 33961781].